pterigoid muscle trigeminal motor cell group
Mus musculus (genes given as human orthologs), Harmonizome dataset Allen Brain Atlas Adult Mouse Brain Tissue Gene Expression Profiles

Set type: tissue
Association: gene-tissue associations by differential expression of gene across tissues
Measurement: gene expression by in situ hybridization

High expression (1252):
HDDC2, STAR, ARL16, RWDD1, PLAU, KLHL27, CALR, CRYGS, FBXL18, CFL2, NXT1, CYREN, TRIAP1, TMEM207, DDX56, CST8, SLC25A30, UFD1, RAMAC, BCL2, PDGFD, THRSP, DMP1, NAA25, DHRS1,
PSMB2, GAL3ST1, NEFL, FGF1, PAPPA, RBAK, COMMD9, TIMM8A, KIF6, RPS6KB1, CHCHD7, MLEC, EXTL2, HR, APOBR, TFEB, SARM1, GANC, NINJ1, MUTYH, TINF2, XK, TMEM185A, ITPR2, CD55,
TMEM150B, HAPSTR1, PTCD3, DFFA, UTS2, IGSF10, JAGN1, CACYBP, HIF1AN, AGTPBP1, COQ3, ZSCAN22, XKR6, ANGEL1, HTRA4, ESRP2, PFN3, NHERF2, PFDN1, ARMCX1, SUPT4H1, ADIPOR1, MISO1, EDF1, DHDDS,
MAP1B, COPS3, PCYT1A, AP1M1, MRPL21, NECTIN4, HELQ, ABHD17A, CDKN3, IRX3, BLZF1, KLHL40, EPC2, SIMC1, KCNRG, CAPN2, KCNJ14, GIMAP1-GIMAP5, SLC60A2, CAPN1, TUFM, CISD3, PROSER1, HTRA1, L3MBTL4,
TSKS, ZNF420, IPO11, STIP1, PACRG, TMEM121, RND3, CMPK2, RNASEH2C, HPS3, CIDEC, FHIP2A, SLC41A2, STK32A, TSLIG1, CXCR3, CHODL, USP14, PRADC1, NIF3L1, MTAP, ADAM15, SCRN2, ASXL1, FLJ22184,
RHOV, C2orf69, WDR59, ITGA9, SHISA4, C1orf116, TPP2, C6orf47, PRXL2B, S100B, GPR68, HSPB8, NABP1, RUFY1, SLC9A7, KLHL9, NIPBL, TOP1MT, DCAF5, HARS1, SSR2, CYP27B1, CAPZB, CYB5R1, WDR7,
ANO10, CMC1, TRAPPC3, EMID1, LAYN, PHOSPHO1, NCOA7, SCRN3, NCF1, DEF6, MCAM, PRMT9, WARS2, CD164L2, CEP295, SNRNP25, HSPB2, FAM8A1, PFDN4, PKN3, LGALS1, MYO18A, KLRG1, MAEA, SLC45A1,
IKBKG, MOCS3, ZNF329, FERMT3, LGMN, BRAT1, GLYAT, NDUFC2, TUBB1, ENTPD3, GPR34, ZNF146, CDHR5, CPEB1, TPD52L3, MEA1, LCORL, SMC1A, TEX35, GPC1, TIMM10, GTF2B, VMP1, MTA2, ABCA9,
SECISBP2, P2RX6, ST6GALNAC1, RBPJL, NARS1, ANKRD35, DNAJA4, TSEN15, MRPS18A, CCR3, COX6B1, R3HCC1L, TBC1D5, SCAMP2, ARHGAP35, SAP30L, NME1, ACSL5, GSC, IL40, EMC9, TAL2, FBXW10, IDI1, SPA17,
RIPK1, NOG, PHTF1, CD151, ABCA5, PMS2, PARM1, PELI3, WWP1, UBE2G1, SKP1, CDH7, ZC3HC1, CDX4, ABCC10, RRN3, CNDP2, ANKRD9, KLHL6, SNIP1, PFKM, BEND6, SLC5A7, MSANTD1, FGF18,
NOL9, POLR1F, ENTPD7, BMS1, PPIG, MBNL2, SYMPK, TMEM126B, EHD3, BOD1, SLC7A14, TRIM16, TRIM42, CLIC3, RMC1, TMPRSS12, UBE2D3, APOBEC2, UFM1, EIF1AD, UTS2B, ITPR3, ZNF274, CDR2L, PAQR7,
CLMB, TMOD1, ITGBL1, TSPAN12, CARS1, COQ6, MEP1B, FAM171A2, C17orf67, EDEM3, ITM2A, SPR, DYNC1I1, FBXL15, COIL, ODAD3, ELAVL1, FAM221B, BET1L, ENY2, TMEM14A, CHRM2, ATP5MF, TNFSF13B, MANBA,
CARD19, NOP14, PPP2R2A, THG1L, AP2M1, AIRIM, ACLY, MOB2, CSNK1D, EPB41L3, ESYT1, NOL12, OSTF1, MTHFD1, SLC22A12, BLTP3A, ABCA1, MYOM2, PRPF19, STX18, ANO4, CYP4F2, AP1G2, CTHRC1, MSC,
TREML2, UBR7, H1-6, CHCHD2, ABCA6, SLC18A3, PABPC1L, ZNF266, RHBDD3, UBLCP1, JAK1, ADAMTS14, PARVA, MSN, HSPB1, CCDC191, ATP6V1G1, SCAMP1, EIF2S3, KLC1, TYW1, SMIM19, PRAF2, DNAJB14, CCR9,
GSPT1, RGP1, LGALS8, ZNF652, AHNAK2, RPGRIP1L, RHOBTB1, COL5A3, PHYHIPL, CCDC154, CPM, ACE2, TSSK1B, MYH10, SYDE1, STX8, UBAP1, SNRPD1, MAK16, COQ10A, PMM1, NAPSA, COX5A, TDRD9, POLH,
FBXO42, TFIP11, RBM8A, RSPH14, PPP2R5E, SMYD4, TCF15, GLRX, CDK8, IGHMBP2, EML4, SCO1, CIB2, DMRT3, TMIE, SEM1, SALL2, COASY, TTN, ADRA1A, FAM135B, ZDHHC3, PIN1, YIPF1, POLR1C,
SCYL1, LARP4, TMEM14C, VPS33B, SYT3, CALCB, VPS41, FKBP3, TBCB, TIMM10B, GDI2, ADAM19, BCO1, SF3B4, PHAX, SLC6A15, TMX2, ACSL6, SCRG1, TBX20, ASXL2, TMEM213, TRAF3IP3, SLC37A4, MPC2,
OARD1, ATP6V1B1, SMCR8, RET, ZNF526, CKAP5, RADX, ISG20L2, NOP10, OTUD6B, CAVIN3, CCDC186, PTGDR2, LIFR, ATP5IF1, ATXN10, NDUFV2, CAB39, RAB39B, GIGYF2, CFAP184, ACHE, TTC23, C1orf159, LRRC14,
CD40LG, SYNC, CAD, DQX1, PARD3B, SAXO6, P2RX5, CYTH1, BBS7, CHLSN, ZNF646, EIF3B, BCAS1, TTK, SRP54, PSMB1, CGRRF1, PSENEN, TMEM165, AARS1, MED21, FUNDC1, FBXO31, DHX36, GP1BA,
CENPC, ATP6V1H, DNAJA1, PRRT3, MRPS10, RPUSD1, IPMK, GLUL, IARS2, ORAI3, GSR, TAB3, PSMB7, SEC13, NDUFA3, CDK1, RSL1D1, EXOC4, DTX3L, TK1, SLC45A3, GBF1, C9orf50, ARFGEF1, GOLPH3,
RRS1, TSC22D2, RABGEF1, ENPEP, CDA, CLMP, EHD4, COPS5, AP5Z1, EVPL, MFAP3L, MRPS18B, MYADML2, SNX10, DPYSL3, CCDC70, DNAJC8, TMEM43, OSBPL6, SLC35A5, SLC27A3, FSAF1, CCR7, UNKL, TMEM143,
LNX1, SPP2, JAK2, PID1, SSTR3, SPEM1, DEXI, CAST, ADAM23, SERPINA6, ANXA4, SLC25A46, AASDHPPT, HFE, M6PR, CASP14, GTF2A1L, KRT25, METTL13, CCDC198, PAFAH1B3, PRPF8, TMEM50B, REL, TREX2,
LMAN2, POLM, TBL3, MIPOL1, ATG2A, POLR1E, PAPOLB, SURF2, SLC28A1, RTP4, FITM2, WTAP, HAUS3, RNF113A, RBM41, EIF1B, ABHD16A, CHPF, MAPK9, HECW1, THNSL1, ATP8A2, GORAB, ANGPTL4, ZGRF1,
DLAT, BCL2L15, BICD1, GYS1, NCK1, PARG, ORC3, CSK, C8orf58, GRAP, PGAP4, WNK1, PYGB, ORC1, ZNF449, SPACA4, CCDC102A, SHCBP1, GZMK, SIAE, TMEM26, MYDGF, ARB2A, FOXA2, ENTPD2,
LRRC49, AFAP1, DMC1, CAMK1D, CSAD, MKNK2, CCT3, LDAH, LPAR4, MAP3K9, KLK14, CKB, EIF2A, PPL, TRNP1, UTP14A, CYB5D1, ZNF474, TGM1, FKBP8, IGDCC4, IMPA1, CYBC1, METAP1, WNK4,
PPP1R14B, DNAJC15, HARBI1, CLCN6, RPL7A, NAA10, ARL14EP, SLC75A1, SDF2, ARMCX2, SLC35F2, MTA3, WDTC1, NSMAF, TMX3, HIBCH, ANO6, RFT1, PHB2, PRIMPOL, POLL, PSTPIP1, HMOX2, GALC, RAPGEF1,
AGK, CFAP77, SHE, TNXB, ILRUN, DARS1, PIK3R2, F2RL3, REEP4, NFE2L1, RAD23A, PEX5L, NDUFB3, TMEM86B, KHK, TTBK2, FLT4, EMC10, SPPL2C, FYB2, VWA5A, TMEM205, ITGB1BP2, COX4I1, CFAP107,
IRAG1, SENP5, RNASEH2B, ARHGAP9, COX6A1, TM4SF1, SEPTIN9, MMP9, ABCF2, PAPOLG, RSF1, MYH3, UCHL1, RUVBL2, ZCCHC24, UBE3D, LYSMD2, GARIN2, GSS, MED20, RAB3IP, ZNHIT6, SLC38A12, TUBA3E, FAM13C,
CWC27, GPHN, COTL1, DCK, POR, TARS2, DIAPH1, ABHD6, MED23, SLITRK5, PDE12, ZMYM1, NMUR1, UBE2G2, NAE1, BLOC1S6, PSMD14, ZFP62, LMOD2, CDK2AP1, STOML2, PTOV1, DUSP22, DNAI7, CCDC87,
SLC38A9, RAB2A, CAMK2G, ZNF366, SLC26A9, ZSCAN30, GUK1, POLR2B, SLC35D3, NUDT4, UBE3C, HMCN1, EEF1AKMT1, S100A10, HAPLN4, HSD3B2, DOK3, PUS7L, MRM1, GOLT1A, MCU, ADAMTSL4, AKAP6, SEMA6A, FAM234A,
SSTR5, TMEM106C, TBC1D10B, DRC3, TTC36, MTM1, TRPV2, DIS3L, AQP9, SI, TTC33, ARMC3, FCHSD1, PFDN2, CPLX3, SCN4A, SPDYA, ATR, ADAD2, SCAPER, EPRS1, HSD17B7, SUGT1, CFAP70, CFAP20,
ATP5PO, RCL1, SUCLG1, LOC102723545, C3orf38, TOGARAM1, RNMT, DUS2, TXN, GPATCH1, G3BP2, ANAPC1, VSX1, MCHR1, NCAPD2, MDFIC, KNSTRN, BRIX1, TBC1D9B, C5orf47, STRAP, MRPL12, FGF23, SERPINA3, PNPT1,
DCP2, GABRA2, WRN, CCR5, ACKR4, UBAC1, RUVBL1, CROT, FDFT1, CSNK2B, RAB3GAP1, GLRX3, HSPE1, SMIM8, ARMH4, PCGF3, SLC19A2, POLG2, ERI2, COPS9, FGF17, TRPC4AP, NHS, SHISAL2B, FGFR1,
PRSS46P, OFD1, SELE, KLF14, STK10, EID3, YEATS2, PPP2R2D, CCDC92, GGT7, VARS1, ORAI1, FBXL9P, ZMAT5, CYP51A1, UBE2V2, RPF1, NAGPA, NOP53, SYNDIG1, SCPEP1, C2CD3, SCN1A, TM2D1, KIF9,
UPP2, ARHGEF18, NELFB, IZUMO3, ST13, RASGRP4, CALHM4, FNDC11, TBC1D23, MRPL17, HPS6, POMT1, ECSCR, GPSM1, MYBL1, CCDC77, ATMIN, NDUFA10, NEK7, TUBB3, FAU, WAC, MEN1, SPRR3, ATG9A,
SLC10A4, UROD, ANXA9, CCDC148, HESX1, CHRNA3, UHMK1, GFUS, NUFIP2, PEX6, DPP9, AP3S1, CLIC5, PITRM1, FAAP24, SAPCD2, LCP1, PPA2, AREG, TRADD, HEATR3, CEP290, LONP2, DYNC1LI2, AP4B1,
RASSF9, GFRA1, PNPLA3, CPAP, C2CD2, ZCRB1, EAF1, PMP22, FBXO44, LYRM1, BCKDK, ZNF8, MUS81, ZYX, POLR1B, FBLN7, PSD4, SPIRE2, VWC2L, MYO10, VGLL4, C1orf216, PRELID3B, MVD, FIBP,
CACNG2, BCHE, NSDHL, ACBD6, RPS18, PSMD5, TRAPPC1, FBXW5, DCUN1D3, CCDC182, GEMIN8, BFAR, PRDX2, ABHD12, CRIPT, MTMR2, DACH2, ASPNAT, TMEM147, MGAT3, TNS1, HDLBP, CKLF, POLR3D, MARCHF2,
PAQR3, CIAPIN1, TSTD1, RARS2, PTGES3, APOH, PTTG1, HADHA, AHDC1, FAM120B, FCMR, KLF12, AK8, DNAJC9, INPP4A, FBXO40, TRPM2, ITGA3, CDKN2D, SACK1G, GXYLT1, MSRB1, ACO2, ACBD7, ATF7IP2,
TNNI3K, PNPLA6, SPRY3, CCDC126, GXYLT2, PCDHB2, EMC7, PRSS56, CAMKMT, FAM78A, PEX16, SAT1, HSDL1, PPP2CA, FSHB, PIP4P1, PCNX3, TAF4B, ZFYVE9, INSR, GPAT4, ERCC4, CCSER2, RICTOR, GARS1,
RPL4, ONECUT2, FCHSD2, CPA2, HIRIP3, PGF, KHDC4, CSNK1G1, CEP43, CCDC158, ARID1A, IPO7, ELAPOR2, S1PR2, NCS1, BCAP31, SCX, YIPF6, NBAS, DAD1, PTPN20, RPP30, CRELD1, CSGALNACT2, CARD9,
DUS1L, PALLD, STAM, OCIAD1, B4GALNT3, TIGAR, NUCB1, ATPSCKMT, COG3, VAMP3, ZNF839, METTL24, MARK1, POC5, CCT8L2, HSPB6, SERTAD3, THY1, GTPBP3, ASB13, PDCD6IP, EBAG9, HOXC10, BUD23, NSG1,
SUCLA2, MNS1, DDX19B, PEAR1, ZNF770, FAAP20, SYNDIG1L, BCKDHB, SMARCAL1, PARP3, TSC22D3, DDX18, DDX47, DAPK3, C12orf43, RIOK2, ATP5F1D, PAQR9, FSTL1, BNIP3, PLA2G7, GLO1, COQ7, ECSIT, HNRNPH2,
LCLAT1, INSYN1, IREB2, FADS6, FBRSL1, ZKSCAN8, CFAP69, TTC9C, KCNJ12, ATOX1, CBY2, CTIF, RIOX1, ENDOD1, MTF2, TRIM63, MAP7D2, TRMT5, SULT2B1, AGBL4, PUM3, TUFT1, PDE3A, SGCB, TASP1,
MKKS, TNPO1, DNPEP, PROM2, CCDC110, C8A, MROH9, TPT1, IQSEC1, H2AZ1, MYO6, SMIM7, CYTH4, ASPSCR1, EIF2B3, MED4, SLITRK4, PLA2G12A, RORC, TMEM222, TRAPPC2, PIK3R3, GTSE1, NXPE3, ATP9B,
PSMA6, MRAP2, RCBTB1, SRPRA, KCTD15, PPP2R5B, KLF8, CCR4, PRR15, HSPA9, EXOC3L4, SMYD5, KLK8, PLEKHO1, EHBP1, SLC35G1, ZDHHC1, SMIM20, ISCU, CDV3, PIDD1, PSMD10, NARF, TMPRSS5, ACKR1,
MIF4GD, KIF1A, TANGO2, ECM1, AGPS, TAX1BP1, CFAP263, BAG5, ULK1, UBXN1, ACTRT2, PLIN5, SPP1, IL12RB2, MALSU1, ECI2, FNDC4, JMJD6, LYPLA2, SERINC3, FAM107B, JPH2, MMP1, ZHX3, SLCO5A1,
AGTR2, TMEM184C, FAF1, C11orf52, SKIC2, ADTRP, QRSL1, COPS8, ERCC3, PNPLA7, CGA, BBLN, ZFAND1, C12orf42, RPS4Y1, LOC728637, ADAP1, UBR1, ERCC5, UBTD1, SLC2A6, MYORG, LZTS2, RUFY4, NDUFB8,
MRPL16, USP35, MPND, IMP3, NUDT12, UBE4A, SIN3B, NUDCD3, C3orf62, CCDC6, LPIN1, SEC11C, MPI, MYOF, FDXR, MFN2, FLT3, DENR, GBE1, RAB7B, KCTD10, GLE1, TXNL4A, PAQR8, USP5,
INS, NFS1, FH, ORC5, SMC6, TUBGCP4, CCDC124, LRFN4, MARCHF5, SLC2A8, TEX26, SQLE, PGM1, COXFA4, PSTPIP2, AP4E1, NCKIPSD, LRRC75B, ATG5, PPP2R2B, ACOX2, PFKFB4, BZW2, DHX38, ADAMTSL3,
TRIM56, CEP250

Low expression (359):
NCF2, FAM217A, COL9A3, SGSM2, PPIC, SESTD1, PDGFRA, MAPK4, CSHL1, BSX, PPEF1, C10orf71, SLC13A4, PRPH2, EID2B, SUSD1, SLURP1, CYP17A1, FZD4, F11R, FAM219B, ADAM17, SLC35F1, UNK, HSPA12B,
PCDHGA10, TXLNB, SOX4, C8orf74, TMEM236, GLCE, LHFPL1, TREM1, SLC1A3, NHERF4, MFSD2B, THBD, FJX1, AUTS2, CARD6, TAF6, MYRIP, C11orf96, RRAS2, PLEKHM1, DNAAF6, SBF2, SPNS3, PLCB3, NEURL4,
CLPX, LINGO2, ATF5, ADGRF5, B3GNT2, GRIK5, ZBTB7A, DPPA2, CCSER1, FBXL16, TNFSF18, CALB1, BEX4, PCDHGA4, TENT2, PPP1R16A, PCDHGA12, ADH5, KAT8, SNAP29, LIN9, CXADR, CIMIP2B, RMDN1, ASAH1,
ZNF717, TBC1D21, RPS10, SPACA9, MYL12B, ARL4A, CDH11, NUP153, TMEM47, ID2, CPNE2, NOS3, SLC6A6, GTF3C4, PPCDC, CELF4, DNAI3, MANSC4, ACKR2, COL25A1, ZC3H12B, SCARF2, TRPC4, CDKN1B, HOXA9,
ZNRF1, DNAJC17, MBD4, SFPQ, NLRC4, RAD51D, TRAK2, OR2V2, SH3RF1, ARSK, MEIS3, RIMS3, KDM6A, GSX1, LRFN5, FOXA1, ABL1, CBLL1, TMEM72, DENND10, ZNF667, GDF1, GPR19, OSBPL3, IL21R,
FOXD1, SPINT2, RMND5A, C1QTNF4, SP4, FADS2, CACNB3, GSTM1, EXOC3L2, BAHCC1, STARD7, FHIP1B, HS3ST1, NUPR1, GPR161, GATA3, CCL11, CROCC, PITX3, ZNF292, CFAP141, SLC1A2, GADD45G, ACVR2A, GABRG3,
FOS, RPL30, UTP15, MEAF6, SSH2, KLRB1, KIF24, ZNF428, PHGDH, IP6K2, FYB1, OLFML1, CLK2, FOXL1, HEXB, NCALD, LDB1, XBP1, GEMIN4, PCDHGA1, GNAI2, ALDH3B1, EP300, EFCAB6, ASB2,
PHC1, BTG4, MESP2, CD37, ITGAM, COL9A2, CPSF6, CCDC63, SLC10A1, SLC39A6, HOOK1, IL10RB, WASF1, FAM217B, GAS7, MARCKSL1, CDIN1, GPR142, RRM1, NFYA, FLRT1, TMEM176B, PNRC2, CPSF7, CHRM1,
AKAP8L, FGF16, GAP43, MMS19, KIAA0753, SH2D6, PSAPL1, GPR17, METTL2A, SRP68, PRG2, SLC6A3, PPP6R2, HEG1, PSMB10, RPS6KA2, IGFBPL1, FAF2, DNAH2, HDDC3, ZIC2, TCP11L2, TBX3, HRH3, POLQ,
LAMA4, ADORA2B, C1QB, RIPOR2, C12orf56, TOE1, CXorf66, SFMBT1, FXYD6, LRATD1, MYCBP, CDKN1A, SYNPO, MYO1B, SLC25A23, SHISA9, DCAF12L2, CRHR2, CPNE5, CUL7, SLC6A20, CWC22, BCL11A, C1QTNF2, PTPN1,
PRKCG, HDGFL3, RBFOX1, KRABD3, ZEB2, AGGF1, PIEZO2, FOXF2, PDYN, MED1, FSHR, MEIOC, PABPN1, MTA1, ARHGAP33, CTDSPL, RSPH3, RAB8B, ZNF354A, FCGR2A, OIT3, DXO, EIF5A, MBOAT1, IFNE,
CNTNAP3, KRT40, FGD5, MINDY4, IGLON5, CA11, OR4M1, GPX8, EBI3, ABL2, EVX1, FADS1, LRRC30, SRD5A1, GTF2I, ATP13A5, GLIPR1L2, LOC152586, SIGLEC10, LCA5, DAPP1, ARHGAP31, PCDHGA9, OR2T1, LRRC8D,
CEBPE, ACTN1, PABPC5, FRAS1, CWC15, SENP2, EXD2, BRINP2, WNT5A, USP18, GATA2, HAND1, MCUR1, ANKS1B, GALNT14, SLX9, DCAF7, PRKCE, UNCX, KIT, EBF1, CSRNP3, PRKAA2, SAP130, CNTN5,
RAB5B, COL1A2, KCNQ5, SLC2A13, PSMD4, SLC16A7, C11orf91, CTSS, CTDSP1, DNAJC5B, XKR5, MORN1, CAMK2A, RTL4, XYLT2, AGAP2, NAV2, THRB, TP73, ZCWPW1, CCDC27, TSPAN14, NXPH3, OTUB2, PCDHA9,
TRIM6-TRIM34, DYRK1B, PCCA, RNF169, OSGEP, ELP1, CUX2, MANSC1, KCNH5
